VB-201
Homo sapiens, DGIdb

Targets (4):
- CD14 (CD14 molecule): inhibitor; ChEMBL
- TLR2 (toll like receptor 2): inhibitor; ChEMBL
- PTGS1 (prostaglandin-endoperoxide synthase 1): TdgClinicalTrial
- PTGS2 (prostaglandin-endoperoxide synthase 2): TdgClinicalTrial
